GO term: cellular response to cAMP
Species: Gallus gallus
Database: Gene Ontology annotations
Description: Any process that results in a change in state or activity of a cell (in terms of movement, secretion, enzyme production, gene expression, etc.) as a result of a cAMP (cyclic AMP, adenosine 3',5'-cyclophosphate) stimulus.
Identifier: GO:0071320
Synonyms: cellular response to 3',5' cAMP; cellular response to 3',5'-cAMP; cellular response to adenosine 3',5'-cyclophosphate; cellular response to cyclic AMP
Parent terms: is a response to cAMP; is a cellular response to nitrogen compound; is a cellular response to oxygen-containing compound
Aspect: biological process
Evidence codes: IBA biological aspect of ancestor; IEA electronic annotation

Genes annotated directly (1):
- RAP1B (RAP1B, member of RAS oncogene family): involved in, IBA; IEA

Genes annotated directly: involved in, IEA (22):
AANAT AHR1A AKAP6 AKAP9 AQP1 AQP8 CFTR CRHBP DMTN HCN1 HCN2 HCN4 IGFBP5 INPP5K ITPR2 KCNE1 KCNQ1 RAPGEF2 RAPGEF3 SLC26A3 SLC5A5 WT1
